Gene list: GOBP_POSITIVE_REGULATION_OF_PHOSPHOLIPID_METABOLIC_PROCESS
Species: Mus musculus
Database: MSigDB 2026.2.Mm, GO biological process
Description: positive regulation of phospholipid metabolic process
Exact source: GO:1903727

Members (23):
Acsl3, Adgrf5, Apoc2, Capn2, Chp1, Dgkh, Enpp7, Erbb4, Fabp3, Htr2a, Htr2b, Htr2c, Nr1h4, Pcx, Pitpnm1, Pitpnm2, Pla2g5, Pla2g6, Plch2, Prkcd, Rab38, Spata18, Tafazzin
